Organism: Schizosaccharomyces pombe
Source: PomBase single-locus phenotype annotations

Genes whose perturbation gives this phenotype (6):
- mmi1 (YTH family RNA-binding protein Mmi1): mmi1delta (deletion, microscopy) PMID:32012158
- swi6 (heterochromatin (HP1) family chromodomain protein Swi6): swi6delta (deletion, transcript expression level) PMID:19693008
- dcr1 (dicer): dcr1delta (deletion, quantitative PCR) PMID:32496538
- exo2 (exonuclease II Exo2): exo2delta (deletion, quantitative PCR) PMID:32496538
- rrp6 (exosome 3'-5' exoribonuclease subunit Rrp6): rrp6delta (deletion, quantitative PCR) PMID:32496538
- leo1 (RNA polymerase II-associated Paf1 complex protein Leo1): leo1delta (deletion, transcript expression level) PMID:26518661

Phenotype: normal antisense RNA level
A cell phenotype observed in the vegetative growth phase of the life cycle in which the amount of antisense RNA measured in a cell normal (i.e. indistinguishable from wild type). Antisense RNA is transcribed from the coding, rather than the template, strand of DNA.
Identifier: FYPO:0006996
Synonyms: normal antisense RNA level during vegetative growth; normal antisense RNA transcript level; normal level of antisense transcripts
Parent terms: is a normal RNA level
